# paroxysmal nonkinesigenic dyskinesia 1

Organism: Xenopus laevis
Source: Alliance of Genome Resources disease annotations
Evidence codes: IEA electronic annotation

A dystonia that is characterized by attacks of dystonic or choreathetotic movements precipitated by stress, fatigue, coffee or alcohol intake or menstruation, and has material basis in autosomal dominant inheritance of heterozygous mutation in the PNKD metallo-beta-lactamase domain containing gene on chromosome 2q35.

Associated genes (2):
- pnkd.S (PNKD, MBL domain containing S homeolog): implicated via orthology, IEA based on PNKD (Hsa)
- pnkd.L (PNKD, MBL domain containing L homeolog): implicated via orthology, IEA based on PNKD (Hsa)

Identifier: DOID:0090049
Synonyms: Dystonia 8; DYT8; familial paroxysmal choreoathetosis; Familial Paroxysmal Nonkinesigenic Dyskinesia; FPD1; Mount-Reback syndrome
Parent terms: is a autosomal dominant disease; is a choreatic disease; is a dystonia
